Organism: Homo sapiens
Source: Probes & Drugs

Targets (51):
- MC3R (melanocortin 3 receptor): biochemical pActivity 4.57
- ADRA1A (adrenoceptor alpha 1A): biochemical pActivity 5.78; cellular pActivity 4.92
- PTGS1 (prostaglandin-endoperoxide synthase 1): biochemical pActivity 4.62
- ADRA2C (adrenoceptor alpha 2C): biochemical pActivity 5.01; cellular pActivity 6.98
- HTR2B (5-hydroxytryptamine receptor 2B): cellular pActivity 6.6
- ERBB2 (erb-b2 receptor tyrosine kinase 2): cellular pActivity 5.98
- MLNR (motilin receptor): biochemical pActivity 6.8
- ADRB1 (adrenoceptor beta 1): biochemical pActivity 4.82
- LMNA (lamin A/C): biochemical pActivity 5.2
- RORC (RAR related orphan receptor C): biochemical pActivity 4.95
- REP: biochemical pActivity 6.04
- ADRA1D (adrenoceptor alpha 1D): biochemical pActivity 6.74
- ACHE (acetylcholinesterase (Yt blood group)): cellular pActivity 5.13
- CHRM4 (cholinergic receptor muscarinic 4): cellular pActivity 6.51
- TACR2 (tachykinin receptor 2): cellular pActivity 5.95
- HTR2A (5-hydroxytryptamine receptor 2A): cellular pActivity 7.04
- SLC6A4 (solute carrier family 6 member 4): biochemical pActivity 4.92; cellular pActivity 6.04
- ADRA1B (adrenoceptor alpha 1B): biochemical pActivity 6.5
- HTR2C (5-hydroxytryptamine receptor 2C): biochemical pActivity 5.58; cellular pActivity 6.76
- NR1I2 (nuclear receptor subfamily 1 group I member 2): biochemical pActivity 5.06
- LOXA: biochemical pActivity 5.0
- HRH1 (histamine receptor H1): inverse agonist, antagonist; biochemical pActivity 7.35; cellular pActivity 8.02; drug target
- CHRM1 (cholinergic receptor muscarinic 1): biochemical pActivity 5.3; cellular pActivity 6.69
- DRD1 (dopamine receptor D1): cellular pActivity 6.07
- FYN (FYN proto-oncogene, Src family tyrosine kinase): cellular pActivity 6.09
- DRD4 (dopamine receptor D4): cellular pActivity 6.12
- GHSR (growth hormone secretagogue receptor): biochemical pActivity 4.89
- EGFR (epidermal growth factor receptor): cellular pActivity 6.25
- DRD2 (dopamine receptor D2): biochemical pActivity 6.31; cellular pActivity 6.18
- SLC6A2 (solute carrier family 6 member 2): biochemical pActivity 5.13; cellular pActivity 6.34
- ADRA2A (adrenoceptor alpha 2A): cellular pActivity 6.3
- ADRA2B (adrenoceptor alpha 2B): biochemical pActivity 4.82; cellular pActivity 6.3
- HTT (huntingtin): biochemical pActivity 4.55
- CHRM3 (cholinergic receptor muscarinic 3): biochemical pActivity 5.58; cellular pActivity 6.52
- FFP: biochemical pActivity 4.31
- HTR1B (5-hydroxytryptamine receptor 1B): biochemical pActivity 5.74
- OPRK1 (opioid receptor kappa 1): biochemical pActivity 5.14
- KCNH2 (potassium voltage-gated channel subfamily H member 2): biochemical pActivity 6.39; cellular pActivity 7.02
- ADRB3 (adrenoceptor beta 3): cellular pActivity 5.65
- DRD3 (dopamine receptor D3): biochemical pActivity 5.72; cellular pActivity 7.15
- PRKAA2 (protein kinase AMP-activated catalytic subunit alpha 2): biochemical pActivity 7.58
- HRH2 (histamine receptor H2): cellular pActivity 5.54
- MTOR (mechanistic target of rapamycin kinase): cellular pActivity 4.96
- HTR6 (5-hydroxytryptamine receptor 6): cellular pActivity 5.82
- CACNA1C (calcium voltage-gated channel subunit alpha1 C): biochemical pActivity 5.89
- HTR1A (5-hydroxytryptamine receptor 1A): biochemical pActivity 7.33
- ABCB1 (ATP binding cassette subfamily B member 1): cellular pActivity 5.82
- CHRM5 (cholinergic receptor muscarinic 5): cellular pActivity 6.54
- SLC6A3 (solute carrier family 6 member 3): biochemical pActivity 5.52; cellular pActivity 7.06
- ADORA3 (adenosine A3 receptor): cellular pActivity 5.62
- CHRM2 (cholinergic receptor muscarinic 2): cellular pActivity 6.33

Compound: EBASTINE
